Organism: Homo sapiens
Source: Harmonizome dataset COMPARTMENTS Curated Protein Localization Evidence Scores 2025
Set type: cellular component
Association: protein-cellular component associations by integrating evidence from manual literature curation
Measurement: association by literature curation

Genes (37):
- CACNG7 (calcium voltage-gated channel auxiliary subunit gamma 7)
- AHNAK2 (AHNAK nucleoprotein 2)
- DYSF (dysferlin)
- CACNG4 (calcium voltage-gated channel auxiliary subunit gamma 4)
- CACNG6 (calcium voltage-gated channel auxiliary subunit gamma 6)
- AHNAK (AHNAK nucleoprotein)
- CACNA1D (calcium voltage-gated channel subunit alpha1 D)
- CACNA1C (calcium voltage-gated channel subunit alpha1 C)
- SCN5A (sodium voltage-gated channel alpha subunit 5)
- CACNG1 (calcium voltage-gated channel auxiliary subunit gamma 1)
- CAPN3 (calpain 3)
- KCNJ2 (potassium inwardly rectifying channel subfamily J member 2)
- RTN2 (reticulon 2)
- SRI (sorcin)
- CACNA1S (calcium voltage-gated channel subunit alpha1 S)
- ATP2B4 (ATPase plasma membrane Ca2+ transporting 4)
- CACNB2 (calcium voltage-gated channel auxiliary subunit beta 2)
- CACNB3 (calcium voltage-gated channel auxiliary subunit beta 3)
- CACNG8 (calcium voltage-gated channel auxiliary subunit gamma 8)
- FXYD1 (FXYD domain containing ion transport regulator 1)
- KCNJ12 (potassium inwardly rectifying channel subfamily J member 12)
- STBD1 (starch binding domain 1)
- CACNA2D1 (calcium voltage-gated channel auxiliary subunit alpha2delta 1)
- CAV3 (caveolin 3)
- BIN1 (bridging integrator 1)
- KCNJ11 (potassium inwardly rectifying channel subfamily J member 11)
- AKAP6 (A-kinase anchoring protein 6)
- SLC8A1 (solute carrier family 8 member A1)
- GPR75-ASB3 (GPR75-ASB3 readthrough)
- ANK2 (ankyrin 2)
- ANK3 (ankyrin 3)
- SLC30A1 (solute carrier family 30 member 1)
- ATP1B1 (ATPase Na+/K+ transporting subunit beta 1)
- ATP1A4 (ATPase Na+/K+ transporting subunit alpha 4)
- ATP1A2 (ATPase Na+/K+ transporting subunit alpha 2)
- CACNB1 (calcium voltage-gated channel auxiliary subunit beta 1)
- SCN1B (sodium voltage-gated channel beta subunit 1)

Gene set: T-tubule
Invagination of the plasma membrane of a muscle cell that extends inward from the cell surface around each myofibril. The ends of T-tubules make contact with the sarcoplasmic reticulum membrane. (Gene Ontology, GO_0030315)
Link: http://amigo.geneontology.org/amigo/term/GO:0030315
